# Zbtb21 (zinc finger and BTB domain containing 21)

Organism: Mus musculus
Source: DoRothEA, low-confidence levels D and E
Confidence scale: A (highest, curated) to E (lowest, predicted from motifs or co-expression)

Confidence E, positive mode of regulation (391):
Akirin1, Bdp1, Traf4, Zfp410, Uros, Smc5, Pars2, Klf11, Pitpnb, Taf7, Cfap97, Siah1b, Zfp580, Fam131a, Man2a1, Chsy1, Trim65, Pptc7, Nap1l5, B3galnt2, Peli1, Usp12, Btg1, Erf, Wee1,
Slc30a7, Serp1, Cnppd1, Rnf122, Tnfaip1, Tgfbr1, Plekhg1, Kdm7a, Adnp2, Commd9, Nup98, Picalm, Bdkrb2, Noct, Serpinb9d, Rbms1, Bach1, Etf1, Larp4, Tiparp, Serpinb9, Nsun4, Serpinb9b, Fam177a2, Hspa13,
Coq10b, Ivns1abp, Chmp6, Amd1, Map3k13, G3bp2, Plaur, Pik3c2a, Tmem167b, Repin1, Ddx18, Prpf38a, Ap5s1, Arl13b, Rpusd1, Paqr3, Dnajc2, Ccnt1, Mak16, Adissp, B3gnt5, Alg1, Aff4, Egr3, Ccnl1,
Snx17, Dnajb9, Zdhhc24, Stx12, Slc25a25, Tmem250, Pnpla8, Otud4, Dyrk3, Top1, Scaf4, Crem, Fosl2, Ranbp2, Rlim, Txlng, Otulin, Tsr3, Etnk1, Armcx3, Fosb, Alkbh4, Rap1b, Adamts4, Zfp800,
Taf1d, Jmjd1c, Tsc22d2, Ubr1, Gch1, Hipk1, Zc3h15, Zswim6, Map4k5, Per2, Gprc5a, Dcun1d3, Atxn7, Twf2, Tbc1d15, Arrdc3, Ppp1r15b, Nfil3, Zbtb11, Hipk3, Nkrf, Nudt18, Slc33a2, Fas, Lysmd3,
Snx25, Osgin2, Slc72a1, Ppp2r2a, Itprip, Atp13a3, Csrnp1, Plk3, Sde2, Kat6a, Slc19a2, Ints6, Epn1, Nfkbiz, Nr2f6, Tex264, Fam177a, Zkscan14, Nr4a2, Gtpbp1, Pde4d, Oxld1, Usp5, Ube2d3, Skil,
Chic2, Heca, Mcl1, Akap12, Cdr2, Dnajc27, Uap1, Zfp36l2, C9orf72, Ube2b, Rnpepl1, Stom, Cdk17, Zbtb10, Serpinb9e, Rnf138rt1, Serpinb9h, Ankrd37, Usp36, Seh1l, Tasor2, Gem, Rbks, Ipmk, Bcl10,
Cpeb4, Nudt22, Ubl4a, Sfpq, Esyt2, Btg3, Lims1, Nfe2l2, Fnip2, Zfp217, Ddit3, Bcas2, Syap1, Coro1b, Cnn3, Cd55b, Srf, Snapc1l, Slc20a1, Mapk1ip1, Sele, Spred2, Nmd3, Jmjd6, Donson,
Serpinb9f, Rnd3, Ppp2ca, Fam91a1, Zcchc2, Serpinb9c, Hectd3, Ppil4, Snrk, Acbd3, Pgp, Pip5k1a, Snapc1, Sec24b, Wwtr1, Sac3d1, Smug1, Bmp2, Klhl15, Rcan1, Srsf3, Arl5b, Ccdc9, Josd1, Cry1,
Cnp, Srsf7, Nxt1, Piga, Ccnh, Arid5a, Kcne4, Dusp5, D1Pas1, Pnrc2, Dnajb4, Gpcpd1, Chordc1, Atp1b3, Timm23, Bclaf1, Gzf1, Usp37, Amd2, Smndc1, Rlf, Elf1, Nup58, Stk38l, Nop58,
Hspa4l, Vmp1, Pgm2, Hsph1, Eif2ak3, Tigd5, Rab21, Ccdc59, Med13, Cdk2, Nufip2, Pnrc1, Cdv3, Necap1, Elovl5, Rnf19a, Thbs1, Ddx27, Ptgs2, U2af1, Gpr3, Mrps34, Ccnk, Rnmt, Lonrf1,
1700066M21Rik, Bhlhe40, Wtap, Ifrd1, Rab5a, Dbnl, Eif4a1, Cdc37l1, Naf1, Vcpkmt, Ptp4a1, Slc39a14, Ndel1, Ddx3x, Ythdc1, Pgap1, Kdm6b, Gna13, Siah1a, Golt1b, Rbm7, Vapa, Hif1a, Slc25a33, Ccn1,
Slc25a32, Etv3, Nr4a3, Ufm1, Nlrx1, Ccdc51, Irf2bp2, Lin7c, Hapstr1, Tdg, Ero1a, Lrrc8b, Tmf1, Ybx3, Rsrc2, Ern1, Nup153, Ago2, Fosl1, Hivep2, Rybp, Arid5b, Arl5a, Csnk1e, Rel,
Hnrnpa3, Lats2, Slc7a5, Urm1, Dnttip2, Il4ra, Gpr137, Abl2, Mims1, Dusp16, Sik2, Ing1, Klf10, Ube2w, Ugcg, Cpne8, Pdk1, Camsap2, Fyttd1, Cttnbp2nl, Atp11c, Serpinb9g, Sinhcaf, Ncoa7, Cd55,
Ammecr1l, Maff, Dusp8, Aebp2, Atf3, Sav1, Bdkrb1, Mapk1ip1l, Ets2, Rnf138, Chd1, Arih1, Tra2b, Nrbf2, Malt1, Pprc1, Golph3, Rbm15, Tmem39a, Srgn, Pakap, Stk32c, Ubqln1, Mxd1, Socs3,
Phf13, Plekha1, Dennd4a, Tmem129, Zfp36, Pim1, Ddx47, Tpm4, Taco1, Ripk2, Larp1b, Sh3rf1, Cdc42se1, Ell2, Ddx21, Cldnd1
